ZNF572 (zinc finger protein 572)
Homo sapiens, ChEA3 tissue library, liver

Content: genes co-expressed with the factor in samples of this tissue

Co-expressed genes (300):
AC002985.3 PMF1-BGLAP INMT-MINDY4 EIF1P7 TSKS CES1P1 CTC-260E6.2 ASIP CHURC1-FNTB C9orf43 CATSPER3 AC008074.1 DHX40P1 ARPC4-TTLL3 TRBV5-2 LYG1 RP11-75A5.1 CH17-132F21.4 RP11-380N8.6 RP3-369A17.6 AC006335.10 RP11-212D3.2 IGLVV-66 RP11-726G23.3 ZFP91-CNTF
CDY19P CYCSP26 USP9YP36 H2ACP1 RP11-286B5.1 KRTAP23-1 RBMY2HP RP13-359K18.1 RP5-1004I9.2 AF254982.2 RP11-12D5.6 ABC9-43961700F1.1 AC004866.1 AC005042.1 AC006133.3 AC006499.9 AC007322.5 AC008622.1 AC008641.1 AC009121.1 LINC03052 AC010086.5 AC010154.2 AC010518.3 AC011380.1
AC012363.1 AC015818.6 AC016734.1 AC018902.1 AC022210.1 AC023274.4 AC026449.1 AC027124.3 AC055866.1 AC063956.1 AC063956.2 AC069157.1 AC069499.1 AC073130.2 AC091304.1 AC098784.1 AC104581.1 AC105009.1 AC107399.1 AC126407.1 AC137675.1 AF196972.10 AL049872.1 AL135842.1 AL138751.1
AL158839.1 AL162426.1 AL356135.1 AP001888.1 BPY2DP CDY11P CDY12P CDY13P CDY14P CDY17P CDY23P CDY2B CDY3P CDY5P CDY8P CDY9P CH17-184J24.2 CH17-184J24.3 CH17-184J24.4 CH17-184J24.5 CH17-220P3.1 CH17-220P3.2 CH17-220P3.3 CH17-223I5.10 CH17-223I5.7
CHEK2P4 COTL1P2 CR759815.1 CR847794.1 CT476828.15 CT476828.7 CT476828.8 CTD-2031P19.4 CTD-2526L21.2 CTD-3093M3.1 CTD-3216D2.4 DASS-23B5.2 DASS-397D15.5 DEFB108A DEFB114 DLGAP5P1 DNAJC19P2 DNAJC19P3 DUX4L1 DUX4L2 DUX4L21 DUX4L3 DUX4L5 DUX4L6 FABP5P13
FAM90A22 FCF1P9 GU182339.6 GU182343.5 GU182353.5 GU182354.3 GU182354.5 GU182355.5 GU182358.3 HCG19P HLA-N HSFY6P HSFY7P HSFY8P IGHD1-1 IGHD1-14 IGHD1-20 IGHD1-26 IGHD1-7 IGHD1OR15-1A IGHD1OR15-1B IGHD2-21 IGHD2OR15-2A IGHD2OR15-2B IGHD3OR15-3A
IGHD3OR15-3B IGHD4-11 IGHD4-17 IGHD4-23 IGHD4-4 IGHD4OR15-4A IGHD4OR15-4B IGHD5-12 IGHD5-18 IGHD5-24 IGHD5-5 IGHD5OR15-5A IGHD5OR15-5B IGHD6-13 IGHD6-19 IGHD6-25 IGHD6-6 IGHD7-27 IGHV1OR16-2 IGHVII-15-1 IGHVII-62-1 IGHVII-65-1 IGHVIII-22-2 IGHVIII-5-1 IGHVIII-67-2
IGKV2D-19 IGKV2D-36 IGKV3D-34 IGLV3-31 IGLVI-42 IGLVVII-41-1 KB-1582A10.2 KRT18P53 KRTAP9-10P KSR1P1 LL22NC03-23C6.15 MICG MRPS16P3 MTCO1P56 MTCO2P3 MTND1P1 MTND2P3 MTND3P3 MTND4LP19 MTND6P1 NDUFA5P7 NEK4P1 NMTRS-TGA3-1 OR11H2 OR1M4P
OR2N1P OR2U2P OR4A42P OR4K13 OR51C4P OR8I1P PNPLA4P1 PRAMEF29P RAB9AP5 RBBP4P6 RBMY2KP REXO1L10P REXO1L6P REXO1L9P RP1-169P22.2 RP1-37N7.7 RP1-66C13.2 RP11-100N3.2 RP11-105L10.1 RP11-109F19.1 RP11-121C1.1 RP11-1236K1.11 RP11-1437A8.2 RP11-144A16.5 RP11-145M9.2
RP11-157B13.1 RP11-157B13.10 RP11-157B13.14 RP11-157F24.1 RP11-163O19.11 RP11-183E24.1 RP11-185J20.2 RP11-1O2.2 RP11-21I4.4 RP11-23E10.5 RP11-241N4.2 RP11-248E9.4 RP11-289I10.3 RP11-296L20.1 RP11-31A23.1 RP11-324E6.8 RP11-32B5.4 RP11-332E19.1 RP11-344N17.13 RP11-344N17.2 RP11-359P14.3 RP11-373F14.1 RP11-37O16.8 RP11-390C19.1 RP11-395E19.5
RP11-404J24.1 RP11-421H10.2 RP11-432M8.4 RP11-435I10.6 RP11-441G8.1 RP11-450H5.3 RP11-463J7.1 RP11-467N20.6 RP11-467N20.8 RP11-475F14.1 RP11-483E23.12 RP11-485B17.9 RP11-500K19.2 RP11-529A4.10 RP11-529J17.5 RP11-52B19.8 RP11-534P19.1 RP11-536C10.22 RP11-536P16.11 RP11-536P16.3 RP11-539D10.1 RP11-552E4.4 RP11-552J9.13 RP11-567B20.1 RP11-586K12.5
RP11-586K12.7 RP11-627K11.5 RP11-716D19.1 RP11-726G23.6 RP11-726G23.8 RP11-733D4.2 RP11-762J3.1 RP11-932O9.3 RP3-491M17.1 RP4-655C5.7 RP5-1014O16.9 RP5-1108M17.5 RP5-1174J21.1 RP5-824H1.1 RP5-945F2.1 RP5-998N21.3 RP6-166C19.17 RP6-166C19.18 RP6-166C19.20 RP6-166C19.23 RPL41P1 RPL41P5 SLC25A1P2 SNRPGP7 SNX3P1Y
